# PD226690

Organism: Homo sapiens
Source: Probes & Drugs

Targets (10):
- ALDH1A1 (aldehyde dehydrogenase 1 family member A1): biochemical pActivity 4.55
- AMPC: biochemical pActivity 4.45
- CYP2C19 (cytochrome P450 family 2 subfamily C member 19): biochemical pActivity 5.9
- HPGD (15-hydroxyprostaglandin dehydrogenase): biochemical pActivity 4.55
- HTT (huntingtin): biochemical pActivity 5.55
- KDM4E (lysine demethylase 4E): biochemical pActivity 4.55
- KMT2A (lysine methyltransferase 2A): biochemical pActivity 4.7
- MEN1 (menin 1): biochemical pActivity 4.7
- NPC1 (NPC intracellular cholesterol transporter 1): biochemical pActivity 5.7
- SMN1 (survival of motor neuron 1, telomeric): biochemical pActivity 5.25
